Set: ZFX-18555785-MESC-mouse (part 1 of 2)
Species: Mus musculus (genes given as human orthologs)
Database: Harmonizome dataset ChEA Transcription Factor Binding Site Profiles
Study: PMID:18555785
Set type: transcription factor binding site profile
Association: gene-transcription factor binding site profile associations from low-throughput or high-throughput transcription factor functional studies
Measurement: association by data aggregation

Genes (3167):
H2BC21, H1-5, PI4K2A, SENP5, NIPA2, ALKBH5, TMED3, VAMP3, SRP9, TCTA, RBCK1, ADARB1, NMNAT1, EIF3A, ALG8, TK1, VPS35, CARNMT1, CPSF7, TMF1, DTD1, GSTO1, UVSSA, SEC24A, BLOC1S4,
INCENP, ZNF367, AGFG2, RPLP0, PARVB, IDH3A, AHCTF1, COPRS, GAR1, POM121, ZNF398, FBXO31, EIF3B, BRD8, PCBD2, C1orf216, SLC35E2B, MESP2, ST13, TCTN1, MARCKSL1, RPL7, MDH1, CEP57, MCM3AP,
EIF3J, OCIAD1, GSR, CNOT6, FPGS, IFT81, CSTF1, ACTR5, FKBPL, AHSA1, SCAF11, USO1, ZNF358, ZKSCAN1, WDR93, ACAD8, GTF3A, SEMA4D, PCNP, GTPBP2, ELAVL1, KPNA2, MAP9, ZFYVE16, FASTKD5,
FITM1, TIMM9, RPL27A, FASTK, H1-1, SFSWAP, TWSG1, PIP4P1, VAMP8, NRIP1, TMED10, UQCRFS1, RAB5A, ACADS, DNAJC2, RNASEH2C, SNX4, FHOD3, EIF4H, SLC25A42, TSPAN32, ZKSCAN2, UQCR10, MED31, CFL1,
NFYA, VPS36, FAM228B, ZNF706, ARL6IP6, SH3GL1, E2F4, PSME3, CDAN1, RAB11B, CENPH, OSER1, MDM2, ANKRD11, TAF8, ZDHHC5, PPP6R2, TMOD3, ORC4, RNF149, PSIP1, NUDCD3, GDE1, CTSL, SETD6,
TPRA1, TRMT1, UQCRQ, EVPL, MPLKIP, NUDT2, PFKL, NALCN, ITSN2, GPR180, AKT1S1, TMA16, STK16, JAGN1, UBE2B, DRC4, THEM6, RAB22A, E4F1, PAQR9, DDRGK1, GLRX3, RPGR, COX6C, UBXN1,
EXOC4, HROB, CNPY2, DERA, PGM2, NUMBL, NFYB, KHDC4, NEK9, PSME3IP1, ZNF668, MFNG, TOR1A, JMY, POLR2C, ZCRB1, SEC24B, NAA11, POLR3E, IRF3, IL23A, PTOV1, BAG5, ATP5F1D, TRDMT1,
PIK3CB, CCDC181, PPP6C, BIRC6, GTPBP8, CRY1, ILF3, LLGL1, SF3B4, OGFR, THUMPD1, FBXW5, ZFX, ADI1, STARD3NL, RTCA, RANBP2, TRAF7, FIS1, XRCC6, EDC4, RAB34, SUPT6H, MCFD2, PCBP1,
ANAPC4, UAP1, ANKZF1, LRRC42, ETAA1, SLC47A1, UQCRC1, KLHL24, MAP1S, GALM, ZNF664, ZNF551, ISG20L2, ADGRE5, SUCLG2, PTBP2, COX7A1, CMTM7, DGCR8, DIPK1B, GAS2L1, TOR3A, REX1BD, IKBKG, VPS37A,
ANKRD39, NT5C2, TM9SF4, SRP19, CEP112, FZD6, HBEGF, HUNK, S100A10, CYB5D2, LONP1, CENPC, WWP1, TBX3, RPL6, PARD6G, RNF113A, CRTAP, NHEJ1, CNOT7, PLEKHM1, F2, ATF4, C1orf115, SLC19A1,
DTD2, PIGP, MPP1, NAPA, POLI, RHOT1, TIMM44, SCAPER, LY6G6D, BOC, CNBP, ZNF205, ATG4C, REPIN1, BCL2L1, MLEC, TAL1, KAT7, PMVK, PTEN, SLC15A4, TEFM, TNIP2, SETX, CLN6,
RIOX1, TOR1AIP1, ZNF23, INPP1, TREX1, DDAH1, ZNF780A, RGMB, SWI5, HMGXB4, CEP68, PAK2, CRIPTO, PARP16, SLC49A4, NCSTN, ZFP3, LNPK, GPRC5C, TBK1, CACYBP, RMI2, SETD5, TBC1D20, MGAT5,
PIAS1, RFESD, KDM4C, SERP1, ZNF316, FGFBP3, MIEF2, ADAMTSL1, MTERF3, VPS37C, FFAR4, PMAIP1, POLR3H, UBIAD1, RFXAP, RPS27L, RPL37, OXA1L, TJAP1, CCNT2, COLGALT1, CCNA2, ZCCHC9, RPS15A, TRAPPC13,
UQCRC2, EFNA4, RUVBL2, GET1, OGDH, SEC11A, SMNDC1, EVL, NOA1, ACAA1, CACUL1, FANCD2OS, PRDM5, EEIG1, UBE2O, FNDC4, DDX56, COX14, MRPS28, PRMT2IP, YARS2, PTCD3, GMEB2, EEF2, PPP3R1,
BRI3, OXSM, RPL13, CTCF, ITFG1, MOB1A, CFAP96, C5orf47, ECHDC3, C19orf44, TTC14, UBE3A, TOP2A, MON1A, EHMT1, IRF6, ARPC5L, FLNB, USP48, GMPS, ZC3H14, UBAC1, ELP1, SOCS3, PDCD7,
SUB1, CADPS, CDC25A, DARS1, SRSF2, FAM185A, SYNDIG1L, TJP1, PRDM4, COMMD7, AAR2, CHRAC1, MEF2D, ZFAND2A, C3orf62, ST3GAL4, HACE1, JUNB, DNAJB6, EXO5, RENBP, ITGA5, SAC3D1, HNRNPH1, ARID4B,
KLHL34, ARL10, PHB1, ORAI3, SLC30A5, SEC61A2, CAPN2, STK38L, TRAP1, EHHADH, PRPF19, UBE2N, SIN3B, RPS27, SLC18A1, PKDREJ, TSACC, SYCP1, COPB1, LOC101929327, RHBDD3, APEX2, ATXN10, BRF1, NDUFA10,
TRIM44, RNF114, DUSP19, ZNF436, CCNY, HIF3A, ERRFI1, IBA57, PICK1, SLC16A3, VDAC1, CTNNAL1, TM9SF2, SLC25A30, TMC4, PSTK, METTL23, FBXL14, ACBD6, NHP2, NAIF1, ATP5MF, RDX, DSTYK, UBE2A,
MRPL58, HIKESHI, H3C8, PIP4P2, STK26, EXOC2, ZPBP, GSTZ1, HOOK2, SEPHS2, KMT2C, TMEM135, MDN1, ST6GALNAC6, ELL, RPS12, ARF5, TRAPPC9, PORCN, CNOT4, CDKL3, RAB24, ZRANB2, C1GALT1C1, MRAS,
MGMT, USP19, NEK7, ZNF771, ANAPC5, XPA, RRP1B, COQ2, AGPS, RXYLT1, ST6GALNAC2, DHFR, G6PC3, CD164, MCL1, TMEM134, LONP2, NAPB, PLGRKT, HPS6, CLPTM1, AHCY, ZNF692, PATJ, CEP63,
SCAND1, SUMO3, GPATCH2, TUT7, CRPPA, PRKAR1A, PHETA1, RNF4, PUS10, DFFB, SFRP4, ZCWPW1, DNMT3A, MRPL54, SEC62, PLEKHB1, CC2D1B, CNPY3, XRN2, ENDOG, LMAN1, FGFR1OP2, EIF5B, MZT1, VAPA,
USP40, KLHDC3, RNF141, SPART, STARD7, ZNF410, SPG7, TMEM60, SF3B1, PGPEP1, MANBAL, PPP4R3B, MALT1, RC3H1, ACTG1, ADSL, DEXI, TRAM1, SLC35C1, KHDRBS1, IFNAR1, CMTM3, GALNT1, THAP3, ATP9B,
FECH, CYBA, SIPA1L1, NAXE, LARP4B, CLSTN1, SYPL1, GLDC, ECE2, TTLL12, HSPA13, TSEN54, DPP8, DGCR2, ZZZ3, SMAD4, SERPINH1, RAB12, SRC, PPP5C, CISD2, GKAP1, USB1, CERK, DTL,
FASN, SLC25A46, OVOL2, VRK1, FKBP9, MOCOS, B4GALT2, SH3GL2, NPEPPS, CLEC14A, NF2, RAB14, ANKRD54, CKAP2L, NEDD1, KLHL23, NDUFC2, PPP2CB, PPIF, BTAF1, ANAPC11, HAUS4, ATRN, ELOVL4, RPL8,
UBE3D, SMU1, NRBP1, NCOA5, NANOS1, GPALPP1, TANGO6, LDHB, DIAPH3, SMAD1, ZC3H18, SLC48A1, POMT2, B4GALT6, ERMP1, WDR41, ATPAF2, MGRN1, SC5D, ACBD3, MRPS35, TEX264, MCM5, CBX7, KEAP1,
DGKE, PPM1B, CHUK, KLHL21, PRDX1, BBS2, TEAD2, ANKRD46, PPP2R1B, SPINT2, AGGF1, RNFT1, NTAN1, MYBL2, MSH6, SEL1L, ARHGAP44, SLC35B4, TERB1, BTBD7, ZNF354C, GALNT7, KIF5B, CERS1, METAP1,
SNAPC2, SNX18, RAC2, ACTB, EPB41L4A, DMRT1, SMG1, TARS3, CGAS, SENP2, ARL8B, PEG10, PEBP1, USP10, MREG, DNAJC11, KIF23, FBXL3, DCLK2, PHACTR2, TRAFD1, MMADHC, C2CD2, IP6K1, HDAC11,
ACTN4, UNC50, SSU72, MBLAC2, PPP1CA, TIMCC, MEX3A, GRIN2D, IMPA2, PDE12, SLC27A4, NFYC, LTB4R2, IFT122, TSPAN15, RNF215, WDFY1, IRAK2, BMP8B, BBX, LRP10, CEP41, SRSF11, RPL29, PYCR2,
BTBD6, THAP11, CYP2R1, CYLD, SPOUT1, FAXC, SERPINB6, ARFGAP1, EIF4E, MTA1, CBX2, EIF2B5, FURIN, BAG3, SEMA5B, GIT2, TIGD5, DRG1, ABHD17C, NLN, DCP1B, HP1BP3, EEF1AKMT2, CDK7, STIL,
NCAPH2, TPD52L2, CISD1, CCNE2, TMEM70, ARFGAP2, MLF2, CARM1, SNRPD1, DENR, BRPF3, PSMA6, C1orf56, FBXW2, PHRF1, ERCC5, URGCP, RAB31, ZBTB44, RNPS1, THTPA, GOSR2, WTIP, TBC1D9B, H2BC9,
ZNF638, DIS3, MTMR3, TRIT1, SRSF1, SELENOT, ADPRH, AMFR, TMEM41A, FOXN2, STK31, QPRT, SPEG, HSF2, SUV39H2, APLF, TNKS, AKAP9, PSMD1, RAD23A, LSM3, PDCD5, TCAIM, GNAQ, APBB1,
TSLIG3B, ZMYND12, NPEPL1, RPL18A, DOLK, HSPBAP1, ECI2, KHSRP, ZNF639, PMS1, NPTN, MOB2, DNTTIP1, PTER, PRNP, NINL, HNRNPU, RPL15, KDM5B, MGAT2, C5orf15, GRSF1, RAE1, PTP4A1, GLG1,
SMYD5, MUS81, SOCS6, COA3, SRP68, SPATA22, ARFIP2, BTF3, SLC25A28, LENG8, PSMB7, KCTD3, DDI2, DYNC2I1, ALG9, JAK1, NT5C3B, MIB2, PDXDC1, ATP5MC2, STRADA, TXN, ESRRB, HSP90B1, PRPH2,
DCAF8, DHPS, RPL23A, TOM1, RALBP1, AASDHPPT, SOX18, SMARCE1, CTSZ, CTDSP1, C1orf198, CIBAR1, SLC4A7, RNF168, FKBP3, DDX39B, BAX, REEP5, CCDC34, GFOD1, DDX17, MAD2L1, ELAVL2, GLT8D1, KAT2A,
SLC23A2, SOS1, POLG, ACTR1A, RPRM, IL17D, KCNK1, MTMR7, NIPA1, KDM4A, RNF44, NIPSNAP1, RPS7, C1orf159, CABLES2, METTL9, FAM8A1, SRXN1, TMEM147, ANKRD52, SEC13, SRPK1, PLK4, ARMC1, FUBP1,
RBKS, CRTC3, TMED8, VASH2, RAD51, ESPN, SYCP3, VPS4B, MYBBP1A, NGLY1, SYN2, ACADL, ALDH16A1, UBE2G1, SNRPB, RIMKLB, YTHDC1, TAF12, SS18, NHLRC2, SMARCB1, ZNF24, CTPS1, ZNRF3, RBP7,
TIGD2, C3orf38, TSLIG3C, PARN, CCNL1, FBXL9P, NUP54, CHCHD6, TRIM25, TARDBP, WASHC5, B4GALT4, TCP11L1, ZUP1, UBA3, CCM2, ARHGAP35, RARS1, DDB1, SLC27A2, RRM2B, COX18, GCDH, OGFOD3, SF3A3,
HIBADH, VPS4A, PSMD14, KCTD17, CDR2L, NFKBIA, UNC119, AGPAT2, SP2, BCLAF1, LRRC47, CERS5, SRRM1, BTG3, GOLM2, PARP1, LMAN2, MRI1, PSMB2, TM2D2, EIF4G1, SPO11, IRAG2, IVD, LRRFIP2,
SEC16A, SNX3, CHGB, DDX1, CRYZL1, H2AC15, SIDT2, NSD2, RDH14, PLXNB1, RFT1, TXN2, MRPL44, MAP7D1, RPS16, TMED1, ZNRF2, SLC25A33, AGBL3, PSMD3, PUM1, TUBB, USF2, FBXO7, RALGAPA1,
SLC29A3, GPR107, WDR37, EIF4E2, DDOST, FBXL4, FAM91A1, IGFBP4, MIMS1, CEP126, CDK4, ZDHHC17, MAZ, CSE1L, LLGL2, PANK3, HNRNPK, NTMT1, FAU, ELOVL7, CERKL, NUP214, SNRPE, NDUFV2, METTL4,
ALG10B, ETV5, TCERG1, METAP2, DPH7, NUDC, VMAC, KPNA6, SON, ERAP1, PHTF1, HMGCR, DEF8, SNRPA, EAF1, RNF170, GLRX2, SPRYD7, TADA2A, ROBO4, DAZAP1, LAPTM4A, MRPL57, MRPS26, TPR,
PPDPF, NOLC1, HIF1A, BRCA2, SUPT5H, ZIC5, TMEM183A, TPST2, GLMN, IFFO1, COMT, PSMA1, LENG1, AXIN1, CHIC2, PDK1, WBP11, KIFC3, GORASP1, ECI1, PCF11, EPRS1, MKLN1, IRF2BP1, ZNF282,
UBE2D1, CFAP36, HARS2, NISCH, NUCKS1, REXO4, RAPGEF1, ZFAND4, KDM3B, SNX14, FAM76B, ENKD1, SCOC, ZCCHC7, HSF1, FOXM1, USP28, GPX7, WRNIP1, USP13, ZNF219, NR2C2AP, ARRDC2, EEA1, DIP2A,
MTA2, BLTP2, SRSF6, CEBPG, UPF1, ERGIC1, BTRC, RBM43, UBR2, ZNF687, SWAP70, NUB1, HNRNPLL, YDJC, PTDSS2, RPL10A, PSMD11, ZMYND19, KLHL25, TMEM231, AHNAK, SLC25A15, NXN, FUCA1, MTR,
PNRC2, DSCR8, MAN2C1, C16orf95, EIF2S1, TSPYL1, CELF1, GLYR1, ZNF688, DNAJB3P, ZKSCAN3, PAFAH1B1, EPM2A, SMG9, CPSF1, SENP6, CCS, FAM229B, URI1, PEX7, KLHL22, TRAPPC6A, NUP50, SYCE2, DDX39A,
IARS1, CHST10, SDHB, PTK7, ATXN1L, EVC, POGLUT1, TRIM33, PTPN1, BFSP1, VPS11, R3HDM4, MCUR1, EXOSC6, RAD51D, NDUFB8, CCDC86, EMC10, EIF4ENIF1, ZFP2, SENP1, PCED1A, GALNT11, KLHL26, TMED5,
RBM39, PDCD2, RRP8, CTBP1, JOSD1, CRTAC1, ASPH, POLRMT, GSPT1, UBB, FBXL20, GPS1, PSMD7, SLC16A11, SHCBP1L, SELENOO, GTF3C5, GRAMD1A, SF3B2, ITCH, RPLP2, FAM174A, TTPAL, CREBBP, DHDH,
KIZ, ATN1, MAP2K5, DNAJA2, ZFP64, B3GALNT2, SMIM19, GRWD1, CHRNA7, E2F5, DICER1, BAG4, NAA16, SLC71A2, SLC39A4, CGGBP1, NCKIPSD, ZBTB7A, LDLRAD3, ZNF326, SMPD4, TMEM106C, ATL2, RPS23, CMAS,
LAMC2, MTFP1, PAN3, NDEL1, RCC1, FOXH1, MTHFD1L, SMG6, TENT5B, APOA1, PIP4K2B, PAK4, COPS8, TSC2, FBXO9, TACC3, SLC25A11, GLT1D1, RTL6, NAA25, ACADSB, GPR150, CLASRP, RPUSD1, ITPKC,
PTPN9, COX7C, ZNF623, CYFIP2, SCAMP2, MLLT11, RBM22, EPS15L1, SRD5A3, LENG9, SPTSSA, TAOK1, ATF1, ZBTB43, MTCH2, FAM110B, DSE, RESF1, KNOP1, PCGF3, FKRP, TYRO3, TOB1, PGAP4, TDP2,
MRPS6, AMIGO1, EIF1, EID2, VCPKMT, ARHGDIA, NAA38, CNNM3, MAP10, MPI, RMC1, UGDH, ERAL1, NOP58, ELMO3, GTF3C3, PSMC3, TOR1AIP2, BLVRA, HMGCLL1, MIXL1, KDM1A, TMEM168, AMER1, STXBP4,
ACOT6, CFAP20DC, PSMD6, RPLP1, MSL3, BID, BRI3BP, RPA2, SUPV3L1, DPY19L4, ASB6, ZSWIM3, POLDIP3, ODR4, DGAT1, AAMDC, POLR1D, NDUFAF4, MIS12, FARSA, NUP85, ATRX, TEAD1, DIP2C, C11orf68,
CLCN7, SARNP, TFAM, SSR1, SEPHS1, SOD1, NIN, PXN, NDUFA8, RPS11, ATIC, SMIM7, GPT2, TOB2, CLK4, MLH3, SEH1L, FBXO34, RAB39B, ADA, ZNFX1, MTRF1L, CLK1, RMI1, MTPAP,
EWSR1, IGF2BP3, SGPP1, RPL26, AURKB, KLF2, NDFIP1, ASF1A, WDSUB1, PSMA7, ARHGAP17, PDIA6, EPPK1, FAM216A, FAM120B, AAMP, NFXL1, TFRC, MRPL38, ZNF770, EIF3M, SCYL3, PSAP, UTP14C, PKN1,
INPP5F, XPO7, NHLRC1, LZTR1, ZDHHC13, MED26, RNF103, SHE, AK2, MAP4, ZNF799, HNRNPM, TIPRL, PRELID3B, CRTC2, ANKRD28, LSM11, RTL8C, GAB1, ERH, RNF14, HNRNPAB, FAM107B, MRPL42, TTC8,
TCEAL8, RPUSD2, LAMP1, TBC1D14, EMD, NET1, TPM4, DNAL1, DPH3, PLPP1, BOLL, STAM2, HSPA14, PDHX, CDX1, ZBTB1, CPNE1, NRF1, MINDY4, BAZ1B, HSPA12B, CUEDC1, RPIA, BLOC1S1, MTHFD2L,
CEPT1, MORF4L1, DNM1L, CLDN4, DAZL, RPSA, TRAM1L1, CSTB, B4GALT1, ING4, SPATA6, GCLM, LYPLA1, WASF3, RFX7, ACAT1, SNRPA1, SLAIN1, FBLN1, USP3, THAP12, CBR3, CDS2, CDV3, FMR1,
FBXO42, TOPORS, NSD3, MCPH1, RPN2, TEX10, CNOT3, TICRR, ARL8A, CDCA7, GCA, CLDN3, CAPN10, NAP1L1, DNAJB1, EBPL, PPAN, TMED2, MTMR9, TLCD3A, UBA52, HSF5, PPM1G, ACTR8, PSMD4,
RBM18, LMLN, C9orf50, ACOT2, AGFG1, ZNF334, SRPRB, NUCLEOLIN, POLDIP2, MDM4, PRMT6, PTPN11, SKIC8, VSIG2, NLGN2, DCSTAMP, UIMC1, BNIP2, EIF3E, CKS2, MTDH, TMEM253, ARF4, INCA1, ADAM15,
METTL16, TRA2B, YRDC, USP8, CHD6, VSTM4, ZNF546, MBD3, PTDSS1, GATAD1, CEP20, CFL2, POU3F1, MDK, TMEM127, CEP15, ZC3H11A, UBAP2, ARL6IP1, EFEMP2, BICD1, PUS3, VANGL2, SFXN2, TBC1D10A,
CCT6A, GAK, TENT2, UBE2Z, ATP5MG, LEFTY2, MISO1, FANCA, FIP1L1, EBNA1BP2, COPS7A, SLC25A36, TRIM26, KCTD18, TSPAN17, KIFBP, BRWD1, ZSCAN22, ANP32E, ALG1, ATP5F1C, CDC27, METTL3, ZXDC, TRNP1,
PHC3, PYCR3, VPS51, ABL1, HINT1, LAMB2, STK25, COMMD8, TMBIM1, SRSF3, TUBB6, BIRC3, SECISBP2L, AFG1L, MPPE1, GEMIN4, ATRIP, TUBGCP5, DARS2, IFT25, FXR1, ADCY7, RPAP3, POLR2M, NOP2,
TRMT1L, UBE2L3, CSNK1D, RMDN2, NR2F6, HHAT, ABCF2, B3GLCT, ADCK5, ACER3, RPS20, MAPK8IP3, USP14, CCNB2, DLST, LARGE2, SFI1, TRMT11, ARGLU1, TIPIN, RBM17, CASTOR1, MED21, MRPL37, FAM133B,
CLIP1, CFAP418, SIGIRR, NAB2, SMARCD3, LYL1, A4GALT, ATXN7, STC2, TRAPPC4, DENND4C, WHAMM, CPSF6, EXTL2, SPAG7, LGALSL, TMEM184B, MPV17L, COASY, AFG3L2, BBS7, FNBP4, HAUS1, GNL2, L1TD1
